DOPA-responsive dystonia
Homo sapiens, Rat Genome Database disease ontology annotations

A dystonia characterized by generalized dystonia, diurnal fluctuation of symptoms, and a dramatic therapeutic response to L-dopa that has material basis in heterozygous mutation in the GCH1 gene on chromosome 14q13.

Identifier: DOID:0090043
Synonyms: autosomal dominant Segawa syndrome; DOPA-responsive dystonia, autosomal dominant; DOPA-responsive dystonia with or without hyperphenylalaninemia; DRD; dystonia 5; dystonia 5, Dopa-responsive type
Parent terms: is a autosomal dominant disease; is a autosomal recessive disease; is a dystonia
Evidence codes: EXP inferred from experiment; IAGP association of genotype and phenotype

Genes annotated directly (1):
- GCH1 (GTP cyclohydrolase 1): EXP from CTD PMID:10825351; IAGP from ClinVar; IAGP from OMIM; 41 more
